# galactosialidosis

Organism: Homo sapiens
Source: Alliance of Genome Resources disease annotations
Evidence codes: IAGP association of genotype and phenotype

A lysosomal storage disease that is characterized by combined deficiency of beta-galactosidase and neuraminidase that has material basis in homozygous or compound heterozygous mutation in the CTSA gene on chromosome 20q13.

Associated genes (1):
- CTSA (cathepsin A): implicated, IAGP

Identifier: DOID:0080540
Synonyms: cathepsin A deficiency; COMBINED DEFICIENCY OF SIALIDASE AND BETA GALACTOSIDASE; deficiency of cathepsin A; Goldberg syndrome; GSL; Lysosomal Protective Protein Deficiency
Parent terms: is a lysosomal storage disease
